Organism: Mus musculus
Source: miEAA, GO Annotations indirect mature

microRNAs (4):
mmu-miR-129-5p mmu-miR-146a-5p mmu-miR-298-5p mmu-miR-450b-5p

microRNA set: tetrahydrobiopterin binding (GO:0034617)
